GO term: activation of plasma proteins involved in acute inflammatory response
Species: Sus scrofa
Database: Gene Ontology annotations
Description: Any process activating plasma proteins by proteolysis as part of an acute inflammatory response.
Identifier: GO:0002541
Parent terms: is a protein processing; part of acute inflammatory response
Aspect: biological process
Evidence codes: IEA electronic annotation

Genes annotated directly (1):
- F3 (coagulation factor III, tissue factor): involved in, IEA
